GFI1 (growth factor independent 1 transcriptional repressor)
Homo sapiens, ChEA3 tissue library, muscle

Content: genes co-expressed with the factor in samples of this tissue

Co-expressed genes (300):
HMX2, MNX1, RP5-862P8.2, BARHL2, SPDYC, CKMT1B, RPS2, PRDM13, CKMT1A, HOXD13, EXO1, ZIC5, NKX2-1, GLA, CDC25A, NKX2-8, DLX4, MAP7D2, FANCI, CRYGD, RFC5, CDC45, RBM11, FOXG1, CDC7,
NKX2-4, NMU, NKX2-2, RNF138, ASF1B, MZT1, RPS4X, IRS4, RFC3, CAMKV, RP6-24A23.6, CDT1, PYGL, RNASEH2A, GSTM3P1, CSNK1E, RDM1, SMIM45, DMBX1, KLRG2, FANCA, FOXC1, NUP205, AP000936.1, MAD2L1,
NCAPG2, SFTA3, FOXB1, HPRT1, NCAPD3, CDK2, DTL, RRM2P3, NUP210, ARF1, CDC6, ERO1B, ZIC2, RADX, USP1, NUP62CL, DHFR, AGK, CALCB, BEX5, PDX1, PRSS30P, SLAIN1, PLAC1, FANCD2,
UTF1, ZCCHC12, RP11-819M15.2, RFC2, SMC1A, RAD54L, PMAIP1, PRR14, TIMELESS, E2F6P4, GLB1L2, AC007919.18, ZWINT, CBY2, MYBL2, LBR, DARS2, PRELID1P1, SNRPB, CD19, NKRF, CDCA5, GLO1, BLM, RUMY4,
CARMIL3, EEF1G, RPSA, HDAC1, GLS2, PCNA, TP73, DUSP9, HOXD10, H2BW1, E2F2, RPL36A, SCML1, RUMY2, TMEM106C, PKMYT1, PRPS1, HMX1, GRK6, FBXO5, AC091654.7, LARGE2, SRP9, PARP1, SHISA8,
MCM4, HAUS6, ALG6, BEND4, FANCG, ESX1, MYT1, MCM2, DONSON, HBQ1, MIS18A, MCM3, PRC1, TICRR, FEN1, RAD51AP1, ZBTB33, YWHAE, SCML2, RP11-423H2.1, SYNGR4, DDX12P, CLPSL2, INTS14, ERCC6L,
RRP1B, DCLRE1A, EME1, SLC35B4, EN2, SLC25A35, RP11-746P2.3, RECQL4, CCT4, SLC27A2, ANKRD34B, GDI1, TFAP2A, TUBG1, POLA2, RPL39, C9orf40, MTFR2, RRM1, THOC3, BCOR, RUMY1, RPL4, RHBDL3, PPP1R8,
COCH, RAB6D, HMGN2, CDK1, YDJC, RAC3, PTGES3, ESPL1, NCAPH, CENPH, GINS1, HMGN1P35, NUP133, MAGEB2, DSN1, RP11-599J14.2, BORA, SLC16A13, CRYGFP, HEY1, MCM10, PRSS16, FOXRED2, GEMIN4, CARMIL2,
F12, CCNE2, YARS1, UPF3B, HMGN1, SNX10, NEMP1, PABIR2, RHEBL1, TCF19, GLDC, MAP7, ASNS, OTX1, XRCC6, NUSAP1, TROAP, TUBA1B, GPR180, GPRIN1, ZIC3, RPL7A, JPT2, MCM7, PACC1,
CNOT6, PHGDH, RBBP7, HASPIN, CENPU, RPL8, P2RX2, CASP2, CKS1BP3, LIG1, SP9, AD000091.3, FOXM1, GART, SFXN1, TAF5L, RFC4, RP11-889L3.4, NEIL3, SPINK2, SEPTIN3, HOXB9, C1QBP, DESI2, GMNN,
NT5C3B, CHTF18, MAGEB18, TOMM20, E2F1, IQGAP3, CBS, EMX1, ACAD11, CCSAP, SLC25A10, RPA2, MMD2, ZWILCH, NDC1, MCM6, UBE2T, RNF40, RP11-22B23.1, RHOV, NR5A1, GRID2IP, FAM199X, RHOXF1P3, MESP2,
RUMY3, RMI2, HNRNPA1, DDX11, RFWD3, BIRC5, MAPK8IP2, FIGNL1, EDARADD, GPR27, RCC2, BEX2, HTR6, RBBP4, SSRP1, POU3F2, ARHGAP19, DEPDC1, GPR160, RPRD1A, CSE1L, PEF1, PRPS2, CDCA7, SMKR1
